Bbx (bobby sox HMG box containing)
Mus musculus, TransmiR v3, ChIP-seq

Level 1: binding at a predicted promoter (2):
- mmu-mir-101c
- mmu-mir-6236
